Organism: Caenorhabditis elegans
Source: Alliance of Genome Resources disease annotations
Evidence codes: IEA electronic annotation

Associated genes (1):
- sox-4 (Sex-determining region Y protein): implicated via orthology, IEA based on SOX18 (Hsa)

Disease: hypotrichosis-lymphedema-telangiectasia syndrome
A syndrome characterized by onset at birth or early childhood of progressive hypotrichosis, lymphedema, and telangiectasia that has material basis in homozygous or compound heterozygous mutation in the SOX18 gene on chromosome 20q13.33.
Identifier: DOID:0111361
Synonyms: HLTS
Parent terms: is a autosomal recessive disease; is a telangiectasis; is a syndrome; is a hypotrichosis; is a lymphedema
Child terms with annotated genes: hypotrichosis-lymphedema-telangiectasia-renal defect syndrome (1)
